Gene list: REACTOME_HDACS_DEACETYLATE_HISTONES
Species: Mus musculus
Database: MSigDB 2026.2.Mm, Reactome pathways
Description: HDACs deacetylate histones
Exact source: R-MMU-3214815

Members (22):
Arid4a, Arid4b, Brms1, Chd3, Chd4, Gatad2a, Gatad2b, Hdac1, Hmg20b, Kdm1a, Mbd3, Mta1, Mta2, Mta3, Phf21a, Rbbp4, Rbbp7, Rcor1, Rest, Sap30, Sap30l, Suds3
